Organism: Rattus norvegicus
Source: Gene Ontology annotations
Aspect: molecular function
Evidence codes: IDA direct assay; IEA electronic annotation; IPI physical interaction; ISO sequence orthology

Genes annotated directly (4):
- Fpr1: enables, IPI with Marco (occurs in astrocyte; occurs in membrane; occurs in microglial cell; occurs in membrane) PMID:20141570
- Fpr2: enables, ISO
- Gba1 (glucosylceramidase beta 1): enables, IEA; ISO
- Pdzk1 (PDZ domain containing 1): enables, IDA PMID:10829064

GO term: scavenger receptor binding
Binding to scavenger receptors, a family of proteins that are expressed on myeloid cells and are involved in the uptake of effete cellular components and foreign particles.
Identifier: GO:0005124
Parent terms: is a signaling receptor binding
